Organism: Danio rerio
Source: Gene Ontology annotations
Aspect: molecular function
Evidence codes: IBA biological aspect of ancestor; IEA electronic annotation

Genes annotated directly (3):
- hscb (HscB mitochondrial iron-sulfur cluster cochaperone): enables, IEA
- si:dkeyp-82a1.6 (si:dkeyp-82a1.6): enables, IEA
- zgc:112962 (zgc:112962): enables, IEA

Genes annotated directly: enables, IBA (5):
- atp1b2a
- dnaja (DnaJ heat shock protein family (Hsp40) member A)
- dnajc15 (DnaJ heat shock protein family (Hsp40) member C15)
- dnajc19 (DnaJ heat shock protein family (Hsp40) member C19)
- nkrf (NFKB repressing factor)

GO term: ATPase activator activity
Binds to and increases the activity of an ATP hydrolysis activity.
Identifier: GO:0001671
Synonyms: ATPase stimulator activity
Parent terms: is a molecular function activator activity
